Pilonidal Sinus
Homo sapiens, Rat Genome Database disease ontology annotations

A hair-containing cyst or sinus, occurring chiefly in the coccygeal region.

Identifier: DOID:9004883
Synonyms: pilonidal cyst; pilonidal cysts
Parent terms: is a Cysts
Evidence codes: IAGP association of genotype and phenotype; ISO sequence orthology

Genes annotated directly (3):
- FGF4 (fibroblast growth factor 4): ISO from OMIA PMID:10713979
- KDM6A (lysine demethylase 6A): IAGP from ClinVar PMID:23076834
- KMT2D (lysine methyltransferase 2D): IAGP from ClinVar
